Organism: Sus scrofa
Source: Gene Ontology annotations
Aspect: biological process
Evidence codes: IEA electronic annotation

Genes annotated directly (1):
- CAD (carbamoyl-phosphate synthetase 2, aspartate transcarbamylase, and dihydroorotase): involved in, IEA

Further genes annotated to more specific terms (37):
- CTPS2 (CTP synthase 2)
- MTOR (mechanistic target of rapamycin kinase)
- SLC19A2 (solute carrier family 19 member 2)
- NME3 (NME/NM23 nucleoside diphosphate kinase 3)
- DCTD (dCMP deaminase)
- CTPS1 (CTP synthase 1)
- NME9 (NME/NM23 family member 9)
- UPP1 (uridine phosphorylase 1)
- NME6 (NME/NM23 nucleoside diphosphate kinase 6)
- CDA (cytidine deaminase)
- SLC19A3 (solute carrier family 19 member 3)
- RRM1 (ribonucleotide reductase catalytic subunit M1)
- CMPK1 (cytidine/uridine monophosphate kinase 1)
- THTPA (thiamine triphosphatase)
- CDADC1 (cytidine and dCMP deaminase domain containing 1)
- NME7 (NME/NM23 family member 7)
- SLC25A19 (solute carrier family 25 member 19)
- CPS1 (carbamoyl-phosphate synthase 1)
- A0A5G2QF48
- DHODH (dihydroorotate dehydrogenase (quinone))
- NME2 (NME/NM23 nucleoside diphosphate kinase 2)
- NME4 (NME/NM23 nucleoside diphosphate kinase 4)
- SLC4A7 (solute carrier family 4 member 7)
- DTYMK (deoxythymidylate kinase)
- NME5 (NME/NM23 family member 5)
- CMPK2 (cytidine/uridine monophosphate kinase 2)
- UPP2 (uridine phosphorylase 2)
- DUT (deoxyuridine triphosphatase)
- UCKL1 (uridine-cytidine kinase 1 like 1)
- UCK2 (uridine-cytidine kinase 2)
- UCK1 (uridine-cytidine kinase 1)
- NME1 (NME/NM23 nucleoside diphosphate kinase 1)
- A0A287AZQ6
- UMPS (uridine monophosphate synthetase)
- TPK1 (thiamin pyrophosphokinase 1)
- TK1 (thymidine kinase 1)
- TYMS (thymidylate synthetase)

GO term: pyrimidine-containing compound biosynthetic process
The chemical reactions and pathways resulting in the formation of a pyrimidine-containing compound, i.e. any compound that contains pyrimidine or a formal derivative thereof.
Identifier: GO:0072528
Synonyms: pyrimidine and derivative biosynthetic process; pyrimidine-containing compound anabolism; pyrimidine-containing compound biosynthesis; pyrimidine-containing compound formation; pyrimidine-containing compound synthesis
Parent terms: is a biosynthetic process; is a pyrimidine-containing compound metabolic process
Child terms with annotated genes: pyrimidine nucleotide biosynthetic process (31); pyrimidine-containing compound salvage (9); pyrimidine nucleobase biosynthetic process (9); thiamine-containing compound biosynthetic process (5); pyrimidine nucleoside biosynthetic process (3)
